# ZNF778 (zinc finger protein 778)

Organism: Homo sapiens
Source: ChEA3, Enrichr query co-occurrence library
Content: the 300 genes that most often appear with the factor in gene lists submitted for enrichment analysis

Co-occurring genes (299):
NCOA3 EGR1 PXDN CHD6 BHLHE40 DDIT4 LRIG1 HOOK2 FANCA AURKB PDE4DIP CTDSP2 HHAT DDR2 PDPK1 MELTF ANKRD11 FOS SERPINB8 KMT2C MKNK2 MRTFA SLC7A5 ID2 TRAF3
CDKN1A GSE1 GADD45B DUSP12 NCOR2 SRCAP LCOR HOOK1 ZFHX3 DLEC1 RREB1 GATD3 PTP4A3 MAP2K3 ITM2C JUN FLNB DHX8 POLR1G OSER1 COLEC11 CELSR1 SMIM29 GNPDA1 PIEZO1
DHX15 ID1 PRKCSH PLPPR3 RERE FASN PTCH1 PLEC MKI67 PLXNB2 POLR1B HSPB1 FGFR1 KDM6B LAMA5 PHLDA1 PFKFB3 WSB1 NR4A1 PIK3R1 MYC IER2 NR4A2 FAT1 SLC38A2
RNF213 BTG2 ABCB1 ZFP36L2 EPB41 KLF4 PCDHB16 POPDC1 PKM PITRM1 ZFP36L1 VDR ZC3H18 CIRBP LRP8 CUX1 TOB1 KLF6 AGO2 MRPS7 THBS1 ABCA1 AKAP12 ABLIM1 ATF3
ATXN1 EFNA2 CHD9 DUSP6 SLC7A11 PSD3 AHNAK WNK1 UTRN DYNC1H1 DUSP5 HIVEP2 TRIO PRNP ID3 ZBTB20 MEF2D DST TNRC6C SEC14L1 RRM2 IRF2BPL BCLAF1 CPEB4 RNASE12
SVIL GDF15 NFIB NOL6 TINAGL1 SHANK2 RASA3 CBL PPP1R15A DHRS3 AKAP13 PKN1 TNS3 RHOB PFKP CREBBP ZMYND8 SULF2 NOL9 CCND1 SGK1 BCL6 VEGFA CBX4 MGAM
KIF1B RNF4 CTBP2 SORL1 BCOR ARID5B AGAP1 MCM2 ATF7IP HSPA8 ARID1B TET2 FOXK1 IGF1R CHD2 ST3GAL1 NDRG1 POLR2D CHD7 PLXND1 IRF2BP2 NFIC ABR MYCBP2 KLF10
BRD2 SLC38A1 ITGB4 SDC1 ZNF608 ACSF3 ZBTB7B DNPEP HPCAL1 SMAD7 SOCS3 TXNIP MLXIP RUNX1 EPAS1 EPHA2 STARD13 CADPS2 HIVEP1 NSD1 KHSRP SPTBN1 VSIG2 CACNA1A ACTB
MTUS1 BTG1 PPIF DOP1B JUNB SLC20A1 BAG3 NFIX PLXNA2 FSCN1 SYTL2 GC BCL9L CITED2 TNFAIP2 FNDC3B MACF1 ITPR1 FBXO31 ACTG1 FEM1C TRAPPC9 MDM4 MLF2 MYO5A
PGAP3 TSC22D1 TNRC6B TIAM2 ZNF516 ZNF717 CDT1 GLI2 NPPC PRRC2B BCL2L11 INSIG1 NAV2 NRP1 CXXC5 EHMT1 ERRFI1 FOSL2 FOSB BANP HERC1 MIDN TCF7L2 IL6R PRIM2
CISD2 NFIA UBR4 LTBP4 DPYSL2 MDM2 CMIP EEF2K ENO1 SLC1A5 DUSP4 SMAD3 ARRDC3 LITAF LGALSL PTPRS CTSB TBX3 PODXL TGOLN2 MYO18A NEURL1 IER3 NFAT5 DDX6
SLC3A2 ZNF469 CPT1A ATP2B4 EPHX1 DIDO1 SLC6A6 MRPS12 IFITM3 TXNRD1 RTN4 UNKL ARHGAP12 RESF1 BAZ2A SEPTIN9 CPNE1 ASH1L DNAJB6 NUP153 PABPC1 AZIN1 KANK1 FTH1
